Cebpb (CCAAT/enhancer binding protein beta) (part 3 of 8)
Mus musculus, UniBind robust binding sites

Method: ChIP-seq peaks with a well-placed motif match, within 1000 bases of a transcription start site; from most of the collection's experiments

Genes with a site, most supported first, continued:
Creb3l2, Cul1, ENSMUSG00000052241, Smyd1, Capg, Gm20536, Efcab12, 6820426E19Rik, Gm44260, 4933406J09Rik, Gm30784, Gys2, Ipo8, 2610017A05Rik, Nlrp12, Pira12, Nop53, ENSMUSG00000093249, Zfp428, Samd4b, Fbxo17, Dpy19l3, Pop4, Gm28453, Gm7238,
Fam169b, Gm44686, Chaserr, Pex11a, Wdr93, Neu3, Gm18959, Pgap2, Gm44901, Tnfrsf26, E230032D23Rik, Lsm1, Bag4, Dlc1, Slc25a4, ENSMUSG00000110157, Pgls, Tom1, Gm45822, Il27ra, Or7c19, Ces1g, Fhod1, Maf, ENSMUSG00000110459,
Cdt1, Dpep1, Afg3l1, Birc3, Dpy19l1, Or8g37, Gm47047, Gm46138, ENSMUSG00000101287, Dnajc13, Tmem115, D730003K21Rik, Slc25a5, ENSMUSG00000093916, Fam120c, Mgat4a, Gm26813, Eef1b2, Ndufs1, Creb1, Pask, Ppp1r7, Ralb, ENSMUSG00000077516, Pcp4l1,
Or6n1, ENSMUSG00000102432, Cdc42bpa, ENSMUSG00000102234, Gm2061, Spata17, Adgb, Rps2-ps3, 4930455C13Rik, E030030I06Rik, Ncoa7, Gm31992, Pdss2, Gm35028, A930033H14Rik, Slx9, Agpat3, Mterf2, Gm48761, LOC118567817, Baz2a, Tcn2, Mtmr3, Timd2, Rufy1,
Mrpl22, ENSMUSG00000072847, Myh10, Slc2a4, Gabarap, Pitpna, Slfn4, Akap1, Cdk5rap3, D030028A08Rik, Etv4, ENSMUSG00000106014, Mir6932, Tsen54, Caskin2, Erln, ENSMUSG00000088119, ENSMUSG00000085548, Slc16a3, Ubxn2a, Six1, Slc38a6, AI463170, Gm27528, ENSMUSG00000098709,
Exoc3l4, Ighv1-55, Gm11292, A530084C06Rik, Gm48707, Gm48550, ENSMUSG00000089341, Pcsk1, ENSMUSG00000113631, Ocln, ENSMUSG00000115275, ENSMUSG00000115790, Itm2b, Rbm26, Spef2, Gm48996, Rida, Pop1, Gm35019, 2310043O21Rik, Gm24751, Mtbp, Tg, St3gal1, Mrtfa,
Gm19267, Rnu12, Trabd, Ncaph2, Lmf2, ENSMUSG00000097643, Faim2, Mir6962, Tnfrsf17, Pkp2, ENSMUSG00000098604, Hemk2, ENSMUSG00000116582, Gm24794, Srsf3, Gm16196, Abcg1, H2-K1, Gm30794, Aqp4, Srp19, Snora74a, ENSMUSG00000104863, Onecut2, Zbtb7c,
ENSMUSG00000099757, Gm22272, Gm50173, Mxi1, Dusp5, Gm50394, Gm22271, Usp6nl, ENSMUSG00000118578, Trdmt1, Fap, ENSMUSG00000085386, Scn1a, Gm22606, Slc43a3, Mrps26, 4930473A02Rik, Prnp, Prn, Ahcy, Trpc4ap, Sys1, Pck1, Sirpb1c, Gm43674,
Platr4, Vmn2r3, ENSMUSG00000103718, Pmf1, Pygo2, Ube2q1, Hadh, Gm38139, Gm24337, 8430436N08Rik, Ca8, ENSMUSG00000085027, Osgin2, Kdm4c, Gpx7, Mmachc, Dph2, Ptprf, Gm23540, Snora73a, Snhg3, Gm9768, ENSMUSG00000090057, Tprg1l, Magi2,
Fgl2, Spon2, Gm40304, Ugt2b5, Albfm1, Mthfd2l, ENSMUSG00000088949, Gltp, 2210016L21Rik, ENSMUSG00000096243, Serpine1, ENSMUSG00000087248, Atp5mf, Cyp3a25, Snd1, Mtpn, ENSMUSG00000104254, ENSMUSG00000094557, Repin1, Gm44965, Hoxa9, Mturn, Gm28402, Abcg2, Gm15864,
Cxcl12, Clec4b1, Clstn3, Snrpa, Actmap, Kmt2b, Mir3569, Gm44992, Saa1, ENSMUSG00000086477, Snord14a, Ypel3, ENSMUSG00000055323, Gm44850, Rgs10, Gm9358, Kcnq1ot1, Nek3, Kcnu1, Gm30931, Mir7070, 4930513N10Rik, Pdp2, Ces2c, Ces4a,
Sdr42e1, Spire2, Ccsap, Sprtn, Gm10715, Gm17571, Gm16164, Gm47481, Ets1, ENSMUSG00000111059, Cep164, Islr, LOC118567674, Mst1, Qrich1, Gm36251, B630019K06Rik, Gm14636, Hmgn5, Rgs20, ENSMUSG00000093963, Arhgef4, Smim39, ENSMUSG00000084817, Trak2,
Cyp20a1, Gm47969, Ugt1a5, Gm37088, Mettl18, Firrm, Mpzl1, Gm10522, Mir7683, Ifi203, Psen2, ENSMUSG00000101621, ENSMUSG00000085799, ENSMUSG00000112212, Nus1, Dnajb12, Gstt2, Gm16271, Csl, Gm35206, Gm12187, ENSMUSG00000081098, Iba57, Pfn1, Slfn3,
Dcakd, Unk, Npb, Cenpo, Ptrhd1, Mycn, ENSMUSG00000113283, Cpsf3, ENSMUSG00000062352, Gm25821, 5830428M24Rik, Gm33929, 4930426I24Rik, Dlst, ENSMUSG00000091942, Serpina6, ENSMUSG00000113231, Ighv5-2, ENSMUSG00000094198, Ighv8-6, H4c12, H1f2, ENSMUSG00000087173, Gm47586, Homer1,
Cep15, Gm49355, Mat1a, ENSMUSG00000115571, ENSMUSG00000021846, Naa30, Kctd9, Dmtn, Cpb2, Gm18092, Tnfrsf11b, Mrpl13, Rac2, Ano6, 4833422M21Rik, Dnajc22, Cox14, Vasn, Dlg1, Osbpl11, B4galt4, Usp25, Olig1, Gm1604a, 4933401D09Rik,
Elob, Capn15, Luc7l, Rnf8, ENSMUSG00000098374, ENSMUSG00000117376, Cbs, Mrpl14, Tmem63b, Slc25a23, Eif4ebp3, Ndufa2, Ik, Gm38097, Dpysl3, Arl14epl, Cd63-ps, Gm6978, Carnmt1, ENSMUSG00000118047, Pabir1, Oga, Mir669o, Mir466h, Mir466n,
Mir466g, 4921504E06Rik, Etl4, Snhg7os, Gm13441, Klhl23, Timm10, Ehf, Trp53bp1, Blcap, Zhx3, Wfdc2, Ptk6, Gm29137, Gpr160, Pik3ca, Abhd18, ENSMUSG00000103284, Gm9645, Atp8b2, Pip5k1a, Slc30a7, Alpk1, Gm42629, Cfi,
Gm11903, Pakap, Mknk1, Akr1a1, St3gal3, Ppih, Akirin1, Cdca8, Airim, Iqcc, Snora44, Fam76a, Luzp1, Masp2, A630072M18Rik, Rsbn1l, Slc5a6, Atraid, ENSMUSG00000107015, 4930478P22Rik, ENSMUSG00000106706, Ugt2a3, Gm43086, Cxcl10, Mrpl1,
Git2, Gm43482, Gtf2ird1, Gm42882, ENSMUSG00000104895, Ssmem1, Gm14532, Prss37, Aoc1, Polr1a, Ptcd3, ENSMUSG00000108344, Adamts9, Clec4d, Grcc10, Rnu7, Tulp3, Gm26770, Klra17, Sult2a4, ENSMUSG00000108807, Klc3, Rps19, Cyp2b10, Cyp2a5,
Uri1, Zfp715, Ttc23, Gm10160, 2610206C17Rik, E230029C05Rik, Thap12, ENSMUSG00000081911, Gm17136, ENSMUSG00000108760, Btbd16, ENSMUSG00000050189, Ins2, Slc20a2, Vdac3, Dkk4, Gm45555, Gm45413, ENSMUSG00000110594, Babam1, Ushbp1, Gypa, Tbc1d9, ENSMUSG00000074228, Trmt1,
Slc12a3, Ces2e, Ces2g, Slc12a4, Tango6, Gm15684, Gm47334, Bkgd, Raver1, ENSMUSG00000086016, ENSMUSG00000111497, ENSMUSG00000066771, Mir100hg, Tmprss5, Islr2, Fem1b, Gm48193, Gm16218, ENSMUSG00000087744, 4930524O08Rik, ENSMUSG00000084539, Gm28111, Hyal1, Gm23889, Tcaim,
F8a, Jpx, 4930513O06Rik, Serpina7, Sh3kbp1, Cpa6, ENSMUSG00000103531, Nabp1, Ccdc93, Csrp1, ENSMUSG00000102363, Gm37856, Pea15a, ENSMUSG00000088813, Crp, Gm31728, Gm37650, Ltv1, Gm48386, Calhm6, Gm48065, Prep, Srgn, Palm, Dapk3,
Matk, Fzr1, Gm15990, Gm6859, Frs2, ENSMUSG00000112846, Mirlet7i, Cd63, Gm11944, Gm22123, Slc22a21, ENSMUSG00000086677, Myh4, Rabep1, Tlcd2, Cltc, Luc7l3, Hoxb9, Cwc25, Cdc6, Polg2, Gm11729, Timp2, ENSMUSG00000113745, Gm19056,
Gm18622, ENSMUSG00000112950, Gm40557, Gm48381, Glrx5, Gm48632, ENSMUSG00000094787, ENSMUSG00000096074, ENSMUSG00000094075, Gm48444, H3c1, Dusp22, Mak, F12, Rpl13-ps2, Mir3074-1, Mir24-1, ENSMUSG00000113909, Gm19108, ENSMUSG00000114349, Mir6947, Chdh, Timm23, Gm49034, Psmb5,
ENSMUSG00000100162, Gm16573, ENSMUSG00000057913, ENSMUSG00000084562, ENSMUSG00000115477, Efr3a, Gm37042, ENSMUSG00000100287, Rbfox2, Lncppara, Shank3, Pcbp2, Cpped1, Senp2, Tra2b, Cpn2, Kalrn, Gm23080, Ndufb4, Mx2, Gm49221, Mpc1, Gm49121, Zfp677, Ube2i,
Rhot2, Gm49803, ENSMUSG00000088022, ENSMUSG00000117084, Glo1, Fkbpl, Gm20461, Adgrf1, Nfkbie, Nudt12, Plekhh2, Lrrtm2, Hdac3, Rell2, Gm50263, Gm43425, Adrb2, Gm9949, Smad4, Otub1, Eef1g, Atad1, Cyp2c37, Rrp12, Gm47938,
Mir5623, Gm37139, Nacc2, Lrsam1, Gzf1, Hck, 6430550D23Rik, Ptpn1, Mrgbp, Ythdf1, Mtfr1, 4632404H12Rik, Tchh, Gm42743, Gm20628, H2bc18, Gm18982, Gm42664, Aimp1, Tbck, Ggh, B4galt1, Atp8b5, Xpa, Yipf1,
B4galt2, Gm12841, ENSMUSG00000104656, Lrrc17, Gm43386, Dpysl5, ENSMUSG00000093029, Slc10a6, Snord21, Gm22270, Sh2b3, Vps37b, ENSMUSG00000106261, Gm42504, Kpna7, Gm8458, Fry, Asb4, Rpa3, Gm45062, Trbv12-1, ENSMUSG00000107727, BB365896, Gm45060, Paip2b,
Nat8f1, Pcyox1, ENSMUSG00000097462, Emc3, Fancd2, Tpi1, Eps8, Zfp418, Obox4-ps1, Gm24708, Gm50480, Gm44710, Kctd15, Dhdh, Plekha4, Ppp1r15a, Zfp710, Gm44996, ENSMUSG00000109037, Slco2b1, Xrra1, Gm22504, Stx4a, Cox6a2, Mki67,
Slc25a22, Chid1, Mir3105, Erich1, ENSMUSG00000074461, ENSMUSG00000095766, Smim19, Plekha2, ENSMUSG00000110148, ENSMUSG00000109603, Tlr3, Gm45542, ENSMUSG00000111594, Fkbp8, Nacc1, Ces1f, Gm45764, Ctcf, Ddx19a, Nudt7, Hsd17b2, Pdgfd, Gm47318, Cwc15, ENSMUSG00000111462,
Slc37a4, Mir7085, Sin3a, Uaca, Itga11, Mir190a, Nedd4, ENSMUSG00000111580, ENSMUSG00000103715, ENSMUSG00000111258, Sema3b, ENSMUSG00000102324, Pfkfb4, Gm38004, Gm47095, Gm47122, Dynlt3, Gm14549, Arhgef6, Arhgef9, P2ry10b, Stk17b, Snora41, Gm26457, ENSMUSG00000105060,
Lemd1, Gm8596, Kcnt2, Gm37731, Fmo2, Sell, Vsig8, Tfb2m, Cnst, Map3k5, ENSMUSG00000112843, 1700113B09Rik, C730027H18Rik, Tfam, Elane, Eef2, Polr3b, ENSMUSG00000097309, Mir1931, Lgr5, D930020B18Rik, 1700021G15Rik, Naca, Ehbp1, Vrk2,
Gm38087, Mir6921, ENSMUSG00000085348, Med11, Gm12320, Slfn5, Rad51c, B4galnt2, Cdk12, Odad4, Kpna2, ENSMUSG00000087393, Cbx8, Msgn1, Gm47799, Npas3, Hspa2, Rdh11, Fcf1, Arel1, Galc, Ptpn21, Ttc7b, Atxn3, Serpina3n,
Gm24334, H1f1, ENSMUSG00000114526, Gm47585, Exoc3, Ppwd1, Cenpk, Nim1k, ENSMUSG00000114369, Plau, Bap1, Phf7, Capn7, Tmem273, Gm49030, Ang2, Gm49086, Tinf2, Gm49067, ENSMUSG00000114446, Gm48922, Tbc1d4, Tmtc4, ENSMUSG00000087221, Ttc33,
ENSMUSG00000087532, Dnajc21, Gm34150, Gm24833, Gm49254, Deptor, Sla, Ly6e, ENSMUSG00000101132, Cbx7, Gm41392, ENSMUSG00000091050, Zfp597, AA914427, Hrg, Parp14, Gm18694, Pigp, Igfals, Stub1, Atp6v0e, Pdxk-ps, Lsm2, ENSMUSG00000073415, 1700071M16Rik,
Sema6b, Vapa, Clip4, Gm30117, ENSMUSG00000063087, Arhgap12, Kif5b, Garem1, Stard4, Hars1, Hars2, Dmxl1, Gm23301, Gm26202, Map3k11, Pcnx3, Fam89b, Gm47242, Il33, Stambpl1, Cyp2c67, Zdhhc16, Exosc1, Sema4g, Poll,
Dpcd, Gm50306, Actr1a, Sufu, Gata3, ENSMUSG00000102329, Gm13330, Slc4a11, Gm14062, Kif16bos, Gm11743, Foxa2, Ergic3, Tgif2, 5730471H19Rik, Rpn2, Mroh8, Cse1l, Stx16, Gm29135, Gm38274, ENSMUSG00000102191, Gm16000, S100a2, Gja5,
Sec22b, Gm15999, Arsj, ENSMUSG00000105811, Chd7, Gm11827, Pnrc1, Spaar, Coro2a, Msantd3, ENSMUSG00000054351, Gm25124, Orc1, Prpf38a, Rspo1, Gm32371, Snora16a, Snhg12, ENSMUSG00000105911, Arid1a, Smarcd3, Slc35f6, Mir5625, Gm42711, Gm42982,
ENSMUSG00000029089, Gm7467, Gm43368, Gm42518, Chek2, Hscb, Grk3, Mir3965, Por, ENSMUSG00000089889, Zdhhc4, Fezf1, Akr1b7, ENSMUSG00000060411, Kdm7a, Gm49041, ENSMUSG00000108117, Aup1, Htra2, Prokr1, Abtb1, Gm44105, ENSMUSG00000094510, ENSMUSG00000088699, ENSMUSG00000084157,
Pex5, Gm43635, Cd69, Gpr19, Ccdc91, ENSMUSG00000072660, Resf1, Gm21814, ENSMUSG00000109080, Zfp582, Zscan18, Kat6b-ps2, Bbc3, Mypop, Vmn1r183, Cyp2a22, Spint2, Gm44816, Spib, Emp3, ENSMUSG00000087298, Rgma, Rnf121, Gm45615, Insc,
Gm23168, Kat8, Itgam, ENSMUSG00000108596, Gm10584, Gm44891, Gm45785, 2500002B13Rik, Zfp868, Asf1b, Gm10644, Vps4a, Gm16208, Vac14, Ddx19b, Mir7080, Casp12, Shfl, Aplp2, Gm25558, Zfp609, Mindy2, Mns1, ENSMUSG00000098294, Cgas,
Gm17944, Plcd1, Gm34425, Prickle3, Wdr13, Elk1, Rap2c, Psmd10, Apex2, Acot9, ENSMUSG00000102766, Gm3052, Hspd1, Hspe1, Gm973, Rpl18-ps1, Phlpp1, Gm20753, Blacat1, ENSMUSG00000103152, Cfhr2, Gm38009, Or10aa3, Mir29c, Gm15568,
ENSMUSG00000110938, Upb1, Dazap1, Gm24119, Kics2, Gm48878, Or10i1-ps1, Aff4, Atox1, Slc47a1, Trpv2, Snord118, Scimp, Ypel2, Tac4, Gm11522, Smarce1, Dusp3, Cfap97d1, ENSMUSG00000081360, Btbd17, Cd300lf, Recql5, Sap30bp, ENSMUSG00000053613,
Rab10os, ENSMUSG00000084597, Gm24922, ENSMUSG00000113233, L2hgdh, Dmac2l, Ptgr2, Ylpm1, 1700064M15Rik, Gm48585, Serpina3k, ENSMUSG00000113830, Gm28155, Gm48445, Gm48455, H3c2, Pxdc1, Gm15908, Ly86, ENSMUSG00000100760, ENSMUSG00000114800, Lpcat1, Zfp72, Nr2f1os, Zswim8,
Dusp13b, Anxa11, Pde12, ENSMUSG00000096052, Mir7672, Gm48005, Gm49150, Ctsb, Rubcnl, Gm49009, Acod1, Gm29742, Gm38341, Csf2rb2, Pla2g6, Ep300, ENSMUSG00000103520, Gm49419, Cyp2d38-ps, Mir6958, Sbf1, Gm5475, B3gnt5, Etv5, Opa1,
Fam43a, Hcls1, Zdhhc23, Nectin3, Gm37458, Vgll3, Gm49555, Usp16, Gm49714, Mir802, Ttc3, Zbtb21, Gm5165, Prss27, Antkmt, Or14q1-ps1, ENSMUSG00000088453, Sos1, Mettl4, 2700099C18Rik, ENSMUSG00000117395, Gm53018, Pcdhb17, Pcdhb21, Fech,
Gm22567, Rela, Scgb1a1, Cep78, C130060C02Rik, Klf9, ENSMUSG00000117848, Habp2, Cacnb2, Mapkap1, 1700057H21Rik, Dph6, Gm13972, B2m, Atp8b4, Snrnp200, 1810024B03Rik, Il1a, Cstdc2, Gm11460, Snai1, Gm5150, ENSMUSG00000102369, Gm38252, Tm4sf4,
ENSMUSG00000088570, Dhx36, ENSMUSG00000103641, Trim59, Fgb, Oaz3, Tars2, ENSMUSG00000081919, Gnat2, Ptbp2, Ube2d3, 4930539J05Rik, Ppp3ca, Adh6-ps1, Tspan5, Dnase2b, Uox, Plag1, Gm11847, Gm37355, Wwp1, Snx30, Oscp1, Mir7021, Vps13d,
Stim2, C030018K13Rik, Gm42727, Tec, Pdgfra, Gm9958, Ankrd17, Cxcl2, C130026L21Rik, Gm42917, Gm43563, Gm5302, Mir29b-1, Mir29a, Gm13860, Gm43748, 8030453O22Rik, Osbpl3, A430078I02Rik, Srgap3, Gm44081, ENSMUSG00000107761, Rhno1, Gm29442, Bcl3,
Hcst, ENSMUSG00000097509, Napsa, ENSMUSG00000003271, Gm2788, Ngrn, Tm6sf1, Gm45014, Ipo7, Rexo5, Eri2, Gm45592, Ddhd2, Nrg1, Hpgd, Nat2, Psd3, Zfp781a, Gm30606, Ciao2b, Mlycd, Gm26537, Foxc2, Rab4a, Map10,
Dcun1d5, Birc2, Cfap300, Amotl1, Ankrd49, Kank2, Rab3d, Arhgef12, Il18, Fbxo9, Ibtk, Bcl2a1b, Gm29094, Slco2a1, Acy1, Slc22a13b, Gm26797, Ccr2, Gm14748, Gm14798, Gjb1, Pfkfb1, Tsr2, Piga, Rims1,
Gm42417, Mrpl30, Osgepl1, ENSMUSG00000098850, Cnot9, Usp37, Gm28100, Usp40, ENSMUSG00000101386, Nr5a2, Gm28556, Gm25336, Gas5, Dpt, Uck2, ENSMUSG00000102909, Tomm40l, Rgs7, Gm55759, Kcnk2, Gm37783, Gm21781, Gm20655, 4930405J17Rik, ENSMUSG00000092051,
Arg1, ENSMUSG00000112758, ENSMUSG00000111108, Lilrb4a, Adamts14, Mbd3, Gm47156, Gm48884, Gm48435, Mir8104, Gm47726, Stat6, Gm12036, Rel, Ppp4r3b, ENSMUSG00000086725, Fbll1, Slu7, ENSMUSG00000081107, Gm12249, Flcn, ENSMUSG00000087249, Pemt, ENSMUSG00000083412, Rps13-ps5,
Tnfsf13os, Spns3, Fam222b, Hlf, ENSMUSG00000081249, Fbxl20, Apoh, BC006965, Wdr45b, Lpin1, Mir1892, Nemf, Trmt5, Dcaf5, Tmed10, Dio2, Gm26512, Papola, Gm15996, Tmem179, ENSMUSG00000095197, ENSMUSG00000102765, ENSMUSG00000106601, Gm48010, Wdr37,
Gm47826, Edaradd, 9330199G10Rik, Gm26395, Gm47460, Caml, Aopep, Zfp458, Ice1, Trip13, Brd9, Pdcd6, Ap3b1, Gm9776, Bdp1, Erbin, Gm18398, A930038B10Rik, Ear-ps10, Tlr11, Or5au1, Mphosph8, Btf3-ps18, Ppp2r2a, Lgi3,
ENSMUSG00000115821, Gm34643, Spry2, Dap, Gm22353, Csmd3, Utp23, Peg13, Rpl3, ENSMUSG00000105167, ENSMUSG00000118516, ENSMUSG00000115925, Gm37322, Trap1, Gm4521, 1700007L15Rik, Zfp148, ENSMUSG00000102344, ENSMUSG00000102562, Cxadr, Gm49228, Gm49570, Morc3, Rsph3b, Gm49719,
Rsph3a, Gm7535, Zfp13, Tekt4, Gm20468, Hnrnpm, H2-Eb1, ENSMUSG00000092415, Csnk2b, Gpank1, Ptchd4, ENSMUSG00000084572, ENSMUSG00000106418, Ndufv2, Zbtb14, E330032C10Rik, Pigf, Cript, Slc25a46, ENSMUSG00000092124, Nme5, Gm54728, ENSMUSG00000118163, Sec11c, ENSMUSG00000076229,
ENSMUSG00000117754, Zfp516, Gm37206, Efemp2, Ltbp3, Prpf19, Prune2, Rnls, Hhex, Pdlim1, Dennd10, Cstad, Zbtb43, ENSMUSG00000095278, Arhgap15, Gm25338, Gm13491, Gm13618, Gm13674, P2rx3, Or4c116, Traf6, Prr5l, Pax6, Fmn1,
AV039307, Ttbk2, Zfp661, Ttl, Lzts3, ENSMUSG00000086450, 1700030C14Rik, Pxmp4, Rpl5-ps2, Map1lc3a, Gm23925, Pmepa1, Pmepa1os, Pag1, Ndufb5, Mrpl47, Fgg, ENSMUSG00000102595, Tmem131l, 1700113A16Rik, Smg5, ENSMUSG00000093390, Vps72, ENSMUSG00000088016, Gm43256,
Gstm1, Gm43542, Mir137, ENSMUSG00000093000, ENSMUSG00000097311, ENSMUSG00000104178, Gm43607, Gm43010, Gm43765, Adh4, Dnai3, Gm37482, Ints8, Rbm12b2, Gm12436, Zfp189, Mrpl50, Mup21, Ptprd, Caap1, Gm12681, Tut4, Hectd3, Gm12861, Syf2,
Ece1, Gm13074, Gm15611, Sema3a, Pisd, ENSMUSG00000106978, Rest, Gm42595, Kdm2b, Hip1r, Nsun5, Gm5050, Gm27033, Gm27018, ENSMUSG00000097669, Tac1, Glcci1, Lep, Gm25283, ENSMUSG00000086946, Tacstd2, ENSMUSG00000109556, Vax2os, Gm15612, Gm15737,
Pdzrn3, Gm44014, Clec4a2, Crebl2, Or6z5, Sult2a3, Gm44561, Ceacam19, Sirt2, Nfkbib, Hspb6, Proser3, Mir9769, Gramd1a, Klk1b12-ps, Prr12, Hsd17b14, ENSMUSG00000109602, Mef2a, ENSMUSG00000099853, Gm44993, ENSMUSG00000092071, ENSMUSG00000053360, Olfml1, Parva,
Syt17, ENSMUSG00000109478, Mir202, ENSMUSG00000085354, Mir7686, Tollip, Retn, Shcbp1, Tcim, Adam3, LOC139432820, Gm26978, Gm45245, Lpar2, Mir7240, Podnl1, Ccdc102a, Il34, ENSMUSG00000085068, Galnt2, Mmp12, Smco4, Srpra, Foxred1, Gm47528,
Gm22571, Gm23344, ENSMUSG00000094411, Slc51b, BC050972, Bnip2, Gm10642, Mei4, Gm48830, C78334, Gm17020, Ndufb11, Rbm10, Timp1, Fam3a, P2ry4, Ubqln2, Mitd1, Mir6349, Aox2, Gm28294, Gm15369, Cops9, Dusp28, Fam174a,
Cfap221, ENSMUSG00000102822, ENSMUSG00000096851, Trmt1l, Rnf2, Gm37729, Zbtb37, Dnm3, Gm37184, Dusp23, Gm38293, Nenf, Ints7, Dtl, Gm38037, Gm46188, Gm47770, Heca, Cd164, Mcm9, Pbld1, Gstt3, Gm20441, Aire, Gm56820,
Cstb, Syde1, ENSMUSG00000112021, Med16, ENSMUSG00000095023, Abhd17a, Gm29093, Uqcc6, Cry1, Cfap54, Gm47725, Avil, Arhgef25, Snrnp25, Rack1, Ltc4s, ENSMUSG00000085718, G3bp1, Smtnl2, Dbil5, ENSMUSG00000065676, Gm11195, ENSMUSG00000081000, Cct6b, Zfp830,
Tex14, Dynll2, Gm11640, Slc39a11, Mrpl38, Lgals3bp, Notum, 2900045O20Rik, Rock2, Gm47705, ENSMUSG00000113792, Lrrc72, Ralgapa1, ENSMUSG00000046747, ENSMUSG00000092949, Gm6316, ENSMUSG00000113302, Frmd6, Gm48823, Gm47819, Gm47439, Zfyve21, Xrcc3, Akr1c20, Gm48374,
Sox4, Tubb2b, Eci2, Riok1, Cage1, Gm48192, ENSMUSG00000113553, Klhl3, Tent4a, ENSMUSG00000114414, Gm48876, Cacna2d3, ENSMUSG00000114553, Gm49189, Sdr39u1, Mcpt9, Tnfrsf10b, Mtrf1, 4930432J09Rik, Farp1, Ankrd46, Gm34529, Gm49257, Fam135b, Enthd1,
4930483J18Rik, Rbx1, Cyp2d22, Cyp2d26, Rrp7a, Gtse1, ENSMUSG00000116311, Ciita, Ntan1, ENSMUSG00000099314, Gm18334, ENSMUSG00000116570, Gm15729, Mir1946a, Gm49647, Cfap44, ENSMUSG00000055972, ENSMUSG00000085337, Dop1b, Snx9, ENSMUSG00000085705, Zfp229, Pgp, Pkd1, 1700022N22Rik,
Tcp11, Gm50238, Cyp4f14, Rps18, Vps52, H2-D1, Trim26, H2-M3, Or1o4, Gm17080, Gnmt, Tfeb, Trip10, Mtcl1, Gm49937, ENSMUSG00000117069, Gm49905, Mettl4-ps1, Gm18068, Fam98a, Cdkl4, Map4k3, ENSMUSG00000054957, ENSMUSG00000071036, ENSMUSG00000117359,
Mir133a-1, ENSMUSG00000097413, Pcdhb5, Gm50366, Ppargc1b, Rab27b, Tmx3, Cpt1a, Kdm2a, Snx32, Map4k2, Or5b94, 1110059E24Rik, Glis3, A1cf, Gm50116, Tnks2, Marchf5, 4930414N06Rik, Sfxn3, Nfkb2, Fam171a1, ENSMUSG00000086430, Mir7655, Spag6,
Dnlz, ENSMUSG00000086779, Rxra, Olfm1, Gm44291, Gm13481, Mbd5, Rif1, Evx2, Mir10b, Gm28230, Hoxd4, ENSMUSG00000085976, Gm10801, Or4k51, Gfra4, Mcts2, ENSMUSG00000074629, 0610039K10Rik, Zfp64, Ca13, ENSMUSG00000048106, Gm17935, 6430590A07Rik, Gm38357,
Gm8109, Gm43098, Ttc24, Cks1b, Gm24608, Mir7669, Gm15444, ENSMUSG00000106431, Bcl2l15, Gm12499, ENSMUSG00000105233, ENSMUSG00000104530, H2az1, ENSMUSG00000105676, Gm16559, Clca2, Gm11876, Gabrr2, Rars2, ENSMUSG00000085020, Gm11248, Tusc1, Jun, Dmrta2, ENSMUSG00000085256,
Foxd2, Foxd2os, Nasp, Zswim5, Hivep3, Meaf6, Gm12932, 1700003M07Rik, ENSMUSG00000085002, Gm12982, Arhgef10l, Kif1b, ENSMUSG00000097271, Jakmip1, ENSMUSG00000105136, Gm42733, Gm43415, Pole, Pxmp2, Gm43571, ENSMUSG00000104719, Crcp, Tyw1, Ppp1r35, Gna12,
Mir7039, Hsph1, ENSMUSG00000043340, Ahcyl2, Tmem209, Copg2, ENSMUSG00000085321, Cnot4, ENSMUSG00000087766, Zfp398, Wbp1, ENSMUSG00000098591, ENSMUSG00000099263, Zfp638, Rpusd3, Mbd4, Ift122, Klra5, Gm34224, Slco1a8, Ssc5d, Sult2a7, Zfp541, Tmem160, Slc1a5,
Six5, Psmc4, Ppp1r14a, Gm18905, Emc10, Garin5a, Hikeshi, Usp35, Kctd21, Nup98, Or52u1, Fhip1b, Taf10, ENSMUSG00000109808, Gga2, Sult1a1, Bola2, Slx1b, Edrf1, Gm45075, ENSMUSG00000081951, Ikbkb, 7420700N18Rik, Gm45576, Atp6v1b2,
Sugp1, Mau2, Uba52, Ssbp4, Pde4c, Tmem184c, Gm45714, Inpp4b, Gm45823, Zswim4, ENSMUSG00000104168, Lcat, Cdyl2, Gm20406, Ntpcr, Zfp26, Eepd1, ENSMUSG00000111771, Arhgap32, Panx3, ENSMUSG00000111511, Snx1, Gm47233, Gm28586, Gm37553,
ENSMUSG00000090207, Nicn1, Scap, Ctdspl, Xirp1, 5830454E08Rik, Cybb, ENSMUSG00000083290, Il13ra1, ENSMUSG00000086704, Bgn, Fancb, Mospd2, Gm37409, Gm20954, Fam135a, Dst, Gm33533, Chst10, 4930521E06Rik, Cps1, Tuba4a, Mrpl44, Gm29101, Mir3473f,
Gm23497, Marco, Rbbp5, 6030442K20Rik, Plekha6, Chit1, Gm5833, Swt1, Soat1, Cop1, 4930523C07Rik, Adss2, Capn8, ENSMUSG00000111131, Gm48671, Gm49339, Lilrb4b, Sar1a, ENSMUSG00000112581, Aifm2, Jmjd1c, ENSMUSG00000112619, ENSMUSG00000112433, Zfr2, Ric8b,
Actr6, Ptprq, ENSMUSG00000112430, Gm47522, Lyz2, ENSMUSG00000112796, Gm11956, ENSMUSG00000085090, Gm12148, Zfp354b, ENSMUSG00000087347, Zfp286, Plscr3, Nxn, ENSMUSG00000099291, ENSMUSG00000104856, Rsad1, Nfe2l1, Arhgap23, Pcgf2, Lasp1, Fbxo47, Gm11630, Mpp2, ENSMUSG00000087259,
Sphk1, ENSMUSG00000085434, Bzw2, Ankmy2, Gm36971, Prorp, Rpl18a-ps1, Mbip, ENSMUSG00000086372, Vcpkmt, 4930404H11Rik, Gpr135, Gm48143, Sipa1l1, Dcaf4, ENSMUSG00000086689, Kcnk10, Pacs2, Ighv1-74, Inhba, ENSMUSG00000087872, ENSMUSG00000082558, Prl6a1, Mylk4, ENSMUSG00000100932,
Gm47067, Gm26877, Gm48570, Nhlrc1, Grk6, Gm48396, Gm5084, Gm3325, Ramacl, ENSMUSG00000113796, Msh3, Dhfr, Btf3, Gm47851, Rgs7bp, Kif2a, Mir1904, Emb, Gm17509, Arhgef3, 3425401B19Rik, Rnase2b, Fzd3, Stc1, ENSMUSG00000114833,
Dnajc3, Gm5089, ENSMUSG00000068964, 4930548G14Rik, Tonsl, Apol8, Txn2, Tst, Xpnpep3, St13, Gm16537, Zfp174, Rsl1d1, 2610020C07Rik, Cep20, Hic2, Gm49573, BC106179, ENSMUSG00000088862, Tmem44, ENSMUSG00000116617, Eaf2, Trat1, Ftdc2, Arl13b,
Gm32624, Ltn1, Gm22808, Gm49625, 1810053B23Rik, Gm41517, Srrm2, Rgs11, Gm15318, Tnf, H2-T13, Polh, Xpo5, ENSMUSG00000084755, Chaf1a, Gpr108, Gm18738, ENSMUSG00000117394, ENSMUSG00000071040, Lrpprc, Zfp438, Gm50093, Pcdhgc3, Arap3, Kctd16,
Aldh7a1, Chsy3, Pdgfrb, ENSMUSG00000117889, Cxxc1, Cfap53, ENSMUSG00000117767, Rpl17, Snord58b, Pstpip2, Fads3, Cyp2c39, Cyp2c69, Cyp2c70, Gm50337, ENSMUSG00000053117, ENSMUSG00000062319, Itih5, Gm13415, ENSMUSG00000076364, Gm13385, Slc2a8, Fbxw2, ENSMUSG00000054181, Gm13559,
Wdsub1, Ifih1, Rtn4rl2, Tcp11l1, Pin1rt1, Spred1, Haus2, Lrrc57, Spg11, Ncaph, Gm22245, Snord17, Ovol2, Procr, Gm826, Serinc3, ENSMUSG00000086114, Ca1, Fgf2, Gm22043, Rfxap, Rsrc1, Pi4kb, Mcl1, Polr3c,
Hsd3b8, Gm9678, Cttnbp2nl, ENSMUSG00000086679, Gm42514, 6330410L21Rik, Clca3a1, ENSMUSG00000106515, Gm11823, 1700055D18Rik, ENSMUSG00000086139, Focad, Dmrta1, Tek, Zfyve9, Edn2, ENSMUSG00000086153, Ago3, AU040320, Ncdn, Zscan20, Rbbp4, Zbtb8os, Htr1d, Gpr157,
Mrpl20, Mir429, Rnf32, Selenoi, ENSMUSG00000105442, ENSMUSG00000106538, Rhoh, Rbm47, Lrrc66, Alb, Cxcl5, Gm33370, Idua, Gm35315, Gm13823, Erp29, Pheta1, Glt1d1, Sfswap, ENSMUSG00000104873, Epo, Gnb2, ENSMUSG00000090873, Ttyh3, Zfp316,
BC030343, Eif2ak1, ENSMUSG00000088118, Cped1, Aass, Mir592, Gm23010, Or9a7, Gm44141, Krabd3, Gm24355, Ccser1, Serbp1, ENSMUSG00000072999, ENSMUSG00000085782, Atp6v1b1, Spr-ps1, Uroc1, Arl6ip5, Gm44116, Gm22591, Gm44079, Tmem40, Tuba8, Slc6a13,
Gm45133, Zfp954, Ccdc8, Gm4598, ENSMUSG00000108487, Timm50, Klk1b7-ps, Klk1b11, ENSMUSG00000066697, Gm44706, Gm44991, Prss23, Numa1, Olfm5, Gvin1, 1600010M07Rik, Gm9064, Btbd10, Rras2, Dhx32, Fank1, Rassf7, ENSMUSG00000076944, Map2k7, Coprs,
Fbxo25, Arhgef10, Defb1, Gm10689, Gm45238, Gm9951, Aprt-ps, Nfix, Gm15889, ENSMUSG00000110479, Slc9a5, Atp6v0d1, Zfp90, Mlkl, Fanca, Mir5618, Ecsit, Prdm10, Tirap, Gm47345, Bco2, Atm, Nptn, Igdcc3, Cilk1,
Il20rb, Ifrd2, Gm16343, Als2cl, Tmie, Gab3, Cited1, Gm14858, Shroom2, Gm23901, Tceanc, Tcea1, Gm15818, Nck2, Gm29453, Gm16107, Stradb, Gm18829, ENSMUSG00000099364, Spp2, ENSMUSG00000100457, Clasp1, Ddx18, Gm37510, ENSMUSG00000076287,
Pm20d1, Lgr6, Klhl20, Nme7, Blzf1, Slamf6, ENSMUSG00000102603, Gm37431, Gm37406, Fbxo28, 1700112H15Rik, Gm38268, ENSMUSG00000103114, Akap12, Ipcef1, Txlnb, Gm33056, Slc60a2a, Sesn1, Abca7, Gpx4, ENSMUSG00000053603, Ccdc38, Gm47862, Tsfm,
ENSMUSG00000097691, Gm11963, Vstm2a, Chac2, Ublcp1, Cdkl3, Slc22a5, Gm12265, ENSMUSG00000085532, Inca1, Myo18a, Phf12, Heatr9, Tada2a, Gm37179, Nags, ENSMUSG00000087339, Kansl1, Tlk2, Strada, Tcam1, Pitpnc1, Nt5c, Trim65, Sphkos,
Apob, Rhob, ENSMUSG00000113669, ENSMUSG00000089043, Gm47375, Pole2, Gm47545, Eif1ad4, Gm36756, Gm48405, Rcor1, Ighv1-42, Ighv1-69, ENSMUSG00000106599, ENSMUSG00000091087, ENSMUSG00000021908, Akr1c18, Gli3, Gm19154, ENSMUSG00000104608, H3c6, Gm47348, Dapk1, Gm17039, Gm28044,
Zfp953, Clptm1l, Glrx, ENSMUSG00000089827, ENSMUSG00000099053, Gm9828, Nt5el, Gm48684, Zswim6, Gm47797, Camk2g, Zmiz1, Gm47920, Rft1, Gm5460, Ttc5, Or6s1, Gjb2, Neil2, Elp3, Gm17233, Gm49131, Tsc22d1, Gm48968, AA536875,
Fbxo4, Npr3, Gm5144, Laptm4b, Rrm2b, Mir6951, Cthrc1, 9130401M01Rik, Myc, Fbxl6, Slc52a2, Gm22107, Gm49435, Adm2, Spmip11, Gm34152, Hoxc13, Dnaja3, Carhsp1, Gm1600, Fam162a, Mix23, Gm49653, Rpl24, Gm28037,
Gbe1, Gm49604, Scaf4, Hunk, Gm49723, Sod2, Haghl, Psmb8, Hspa1l, Hspa1a, Prrc2a, Gm17705, Gm20508, H2-T10, ENSMUSG00000092277, H2-M2, Mrpl2, Mrps10, Nfya, Washc1, Arhgap28, Gm49944, Ttc39c, Mep1b, Gm18085,
Ctxn3, Oacyl, Gm50126, Naa12, Txnl4a, Tbc1d10c, Ppp1ca, Gm50230, Ap5b1, Trmt112, Ahnak, Ms4a4a, ENSMUSG00000100529, Gm50276, Gm50130, Tjp2, Lipk, Plce1, Mms19, Cyp17a1, Borcs7, Camk1d, ENSMUSG00000090157, Phf19, Gm38236,
Dcaf17, Mettl8, Gm13943, Zfp804a, Selenoh, Kif18a, Cdin1, Gm13977, Knstrn, ENSMUSG00000082369, Tmem62, Fam227b, Gm14212, Mertk, ENSMUSG00000087151, Idh3b, Pcif1, ENSMUSG00000085129, ENSMUSG00000093063, Il7, Gm16685, Myef2l, ENSMUSG00000104092, Lrrcc1, Gnb4,
Mccc1, Mccc1os, Mab21l1, Rpl32-ps1, Golim4, Gatb, ENSMUSG00000085527, Thbs3, Anp32e, Mtmr11, H3c13, ENSMUSG00000095701, Rnf115, Gm12400, Sike1, Bcas2, Ovgp1, Aknad1, Gm43351, ENSMUSG00000106439, Eif4e, Mir1956, ENSMUSG00000048652, Negr1, ENSMUSG00000085084,
Ttpa, Gm11915, Aco1, Ube2r2, Atosb, ENSMUSG00000096974, Zbtb5, Anp32b, ENSMUSG00000080793, Gm12798, Podn, Urod, Mir698, Ppp1r8, Gm29942, Cnksr1, Vwa1, Mxra8, Mxra8os, Mir200a, Nup42, Prkag2os2, Tmem214, Nrbp1, Afap1,
Gm40318, Gm43181, Tbc1d19, Gm42481, Wdr19, ENSMUSG00000107362, Exoc1, ENSMUSG00000085915, Gbp10, Gm32921, ENSMUSG00000086247, Zcchc8, Gtf2h3, Eif2b1, Atp6v0a2, ENSMUSG00000072573, Zkscan14, Urad, 4930528H21Rik, Casd1, Dlx5, Gm44039, Rbm28, Strip2, Gm13862,
Tas2r138, Arhgef5, Gm44731, Snx10, Dnah6, Isy1, Cfap100, Raf1, ENSMUSG00000107994, ENSMUSG00000108096, Tspan9, 2810454H06Rik, Gm43909, Clcn4, Mir5620, Sult2a8, Napa, ENSMUSG00000097266, Pvr, Mfge8, Iqgap1, Il16, Dlg2, Alg8, ENSMUSG00000109149,
Gm33882, Gm45312, Gm45885, Ctr9, Pde3b, 4933406I18Rik, Gm44549, Eef2k, Gm44856, ENSMUSG00000108858, Ctsd, Gm14376, ENSMUSG00000108941, Gm10060, Gm26714, Gm29243, Cnot7, Tm6sf2, ENSMUSG00000094594, Ces1b, Amfr, ENSMUSG00000110661, Terf2, Mir7075, Atxn1l,
Cog4, Sf3b3, Necab2, Taf1c, Mthfsd, Spg7, Gm26759, ENSMUSG00000111540, Atg4d, Gm25861, Fez1, Or10s1, Gramd1b, ENSMUSG00000096114, Gm30373, Gm47205, Edc3, Pml, Parp6, Gm47262, Dennd4a, Ciao2a, Foxb1, Lipc, Tpbg
